ATL1 (Homo sapiens): relations recorded in MSigDB transcription factor motif sets

ATL1 has its expression controlled by AHR; E4F1; EGR2; EGR4; HNF4A; JUN; MAFG; MAZ; MEIS1; NFE2; NFE2L1; RFX1; SOX9; SP1; ZIC1.